laminin-423 trimer
Mus musculus, Gene Ontology annotations

A laminin complex composed of alpha4, beta2 and gamma3 polypeptide chains.

Identifier: GO:1990338
Synonyms: laminin-14 complex; laminin-423
Parent terms: is a laminin trimer
Aspect: cellular component
Evidence codes: IEA electronic annotation; TAS traceable author statement

Genes annotated directly (3):
- Lamc3 (laminin gamma 3): part of, TAS PMID:21421915; IEA
- Lama4 (laminin, alpha 4): part of, TAS PMID:21421915; IEA
- Lamb2 (laminin, beta 2): part of, TAS PMID:21421915; IEA
